# congenital myasthenic syndrome 12

Organism: Homo sapiens
Source: GenCC gene-disease validity submissions

Genes (1):
- GFPT1 (glutamine--fructose-6-phosphate transaminase 1): moderate (autosomal recessive, Ambry Genetics); definitive (autosomal recessive, ClinGen) PMID:11679416 PMID:21310273; strong (autosomal recessive, Genomics England PanelApp); definitive (autosomal recessive, Illumina) PMID:21310273 PMID:23794683; 2 more

Identifier: MONDO:0012518
